FFAR1 (Homo sapiens): relations recorded in curated interaction databases

FFAR1 interacts with ABCC2 (BioGRID) [PMID 33961781]; ABHD17B (BioGRID) [PMID 33961781]; ACAD10 (BioGRID) [PMID 33961781]; ACSL1 (BioGRID) [PMID 33961781]; ACVR2A (BioGRID) [PMID 33961781]; ADCK1 (BioGRID) [PMID 33961781]; ADGRE5 (BioGRID) [PMID 33961781]; AGPAT2 (BioGRID) [PMID 33961781]; AGPAT5 (BioGRID) [PMID 33961781]; ALDH4A1 (BioGRID) [PMID 33961781]; ANKRD13A (BioGRID) [PMID 33961781]; ARL5B (BioGRID) [PMID 33961781]; ATAD1 (BioGRID) [PMID 33961781]; ATL3 (BioGRID) [PMID 33961781]; ATP12A (BioGRID) [PMID 33961781]; ATP13A3 (BioGRID) [PMID 33961781]; ATP1A3 (BioGRID) [PMID 33961781]; ATP2A3 (BioGRID) [PMID 33961781]; ATP2B4 (BioGRID) [PMID 33961781]; ATP2C1 (BioGRID) [PMID 33961781]; ATP6V1H (BioGRID) [PMID 33961781]; AUP1 (BioGRID) [PMID 33961781]; BRAT1 (BioGRID) [PMID 33961781]; BTAF1 (BioGRID) [PMID 33961781]; C2CD2 (BioGRID) [PMID 33961781].
FFAR1 interacts with CCDC47 (BioGRID) [PMID 33961781]; CDIPT (BioGRID) [PMID 33961781]; CDKAL1 (BioGRID) [PMID 33961781]; CDS2 (BioGRID) [PMID 33961781]; CHCHD6 (BioGRID) [PMID 33961781]; CKAP4 (BioGRID) [PMID 33961781]; CLN6 (BioGRID) [PMID 33961781]; CMTM6 (BioGRID) [PMID 33961781]; CMTM8 (BioGRID) [PMID 33961781]; COQ8B (BioGRID) [PMID 33961781]; COX4I1 (BioGRID) [PMID 33961781]; COX5B (BioGRID) [PMID 33961781]; COX6A1 (BioGRID) [PMID 33961781]; COX6B1 (BioGRID) [PMID 33961781]; COX6C (BioGRID) [PMID 33961781]; COX7A2 (BioGRID) [PMID 33961781]; COX7A2L (BioGRID) [PMID 33961781]; CRACR2A (BioGRID) [PMID 33961781]; CYBA (BioGRID) [PMID 33961781]; CYP24A1 (BioGRID) [PMID 33961781]; CYP2S1 (BioGRID) [PMID 33961781]; DDR1 (BioGRID) [PMID 33961781]; DECR2 (BioGRID) [PMID 33961781]; DERL1 (BioGRID) [PMID 33961781]; DERL2 (BioGRID) [PMID 33961781].
FFAR1 interacts with DHCR24 (BioGRID) [PMID 33961781]; DHRS7B (BioGRID) [PMID 33961781]; DNAJC11 (BioGRID) [PMID 33961781]; DYM (BioGRID) [PMID 33961781]; EBP (BioGRID) [PMID 33961781]; ECHDC1 (BioGRID) [PMID 33961781]; ECSIT (BioGRID) [PMID 33961781]; EIF2B5 (BioGRID) [PMID 33961781]; ENDOD1 (BioGRID) [PMID 33961781]; ERGIC1 (BioGRID) [PMID 33961781]; ERGIC2 (BioGRID) [PMID 33961781]; ERMP1 (BioGRID) [PMID 33961781]; FADS3 (BioGRID) [PMID 33961781]; FAM20B (BioGRID) [PMID 33961781]; FASTKD5 (BioGRID) [PMID 33961781]; FBXO2 (BioGRID) [PMID 33961781]; FDFT1 (BioGRID) [PMID 33961781]; GABARAPL2 (BioGRID) [PMID 33961781]; GALNT1 (BioGRID) [PMID 33961781]; GBF1 (BioGRID) [PMID 33961781]; GFPT2 (BioGRID) [PMID 33961781]; GGCX (BioGRID) [PMID 33961781]; GGT7 (BioGRID) [PMID 33961781]; GHITM (BioGRID) [PMID 33961781]; GNAI1 (HPRD) [PMID 12629551].
FFAR1 interacts with GNAQ (HPRD) [PMID 12629551]; GNPAT (BioGRID) [PMID 33961781]; GOPC (BioGRID) [PMID 33961781]; GPAT4 (BioGRID) [PMID 33961781]; GPR180 (BioGRID) [PMID 33961781]; GPRC5C (BioGRID) [PMID 33961781]; GPX8 (BioGRID) [PMID 33961781]; HIP1R (BioGRID) [PMID 33961781]; HMOX2 (BioGRID) [PMID 33961781]; ICMT (BioGRID) [PMID 33961781]; IFITM3 (BioGRID) [PMID 33961781]; IMMT (BioGRID) [PMID 33961781]; INTS1 (BioGRID) [PMID 33961781]; INTS2 (BioGRID) [PMID 33961781]; INTS5 (BioGRID) [PMID 33961781]; INTS8 (BioGRID) [PMID 33961781]; IPO11 (BioGRID) [PMID 33961781]; IPO13 (BioGRID) [PMID 33961781]; IPO8 (BioGRID) [PMID 33961781]; IPO9 (BioGRID) [PMID 33961781]; JAK1 (BioGRID) [PMID 33961781]; KCNN4 (BioGRID) [PMID 33961781]; KDELR1 (BioGRID) [PMID 33961781]; KDELR2 (BioGRID) [PMID 33961781]; KDELR3 (BioGRID) [PMID 33961781].
FFAR1 interacts with KIAA2013 (BioGRID) [PMID 33961781]; LDLR (BioGRID) [PMID 33961781]; LPCAT3 (BioGRID) [PMID 33961781]; LPGAT1 (BioGRID) [PMID 33961781]; MAP2K3 (BioGRID) [PMID 33961781]; MBOAT7 (BioGRID) [PMID 33961781]; MGST3 (BioGRID) [PMID 33961781]; MICOS13 (BioGRID) [PMID 33961781]; MON2 (BioGRID) [PMID 33961781]; MPDU1 (BioGRID) [PMID 33961781]; MSMO1 (BioGRID) [PMID 33961781]; MT-CO1 (BioGRID) [PMID 33961781]; MT-CO3 (BioGRID) [PMID 33961781]; MT-ND4 (BioGRID) [PMID 33961781]; MT-ND5 (BioGRID) [PMID 33961781]; MTX1 (BioGRID) [PMID 33961781]; MTX2 (BioGRID) [PMID 33961781]; NDUFA13 (BioGRID) [PMID 33961781]; NDUFAF4 (BioGRID) [PMID 33961781]; NDUFB4 (BioGRID) [PMID 33961781]; NDUFB5 (BioGRID) [PMID 33961781]; NDUFC2 (BioGRID) [PMID 33961781]; NDUFS4 (BioGRID) [PMID 33961781]; NFXL1 (BioGRID) [PMID 33961781]; NRAS (BioGRID) [PMID 33961781].
FFAR1 interacts with NTSR1 (BioGRID) [PMID 33961781]; OCLN (BioGRID) [PMID 33961781]; OSMR (BioGRID) [PMID 33961781]; OXA1L (BioGRID) [PMID 33961781]; PARL (BioGRID) [PMID 33961781]; PDXDC1 (BioGRID) [PMID 33961781]; PEX3 (BioGRID) [PMID 33961781]; PGRMC2 (BioGRID) [PMID 33961781]; PI4K2A (BioGRID) [PMID 33961781]; PIGG (BioGRID) [PMID 33961781]; PIGU (BioGRID) [PMID 33961781]; PITRM1 (BioGRID) [PMID 33961781]; PLEKHB1 (BioGRID) [PMID 33961781]; PLSCR1 (BioGRID) [PMID 33961781]; POMGNT1 (BioGRID) [PMID 33961781]; PTDSS2 (BioGRID) [PMID 33961781]; PTPRD (BioGRID) [PMID 33961781]; PTPRF (BioGRID) [PMID 33961781]; PTRH2 (BioGRID) [PMID 33961781]; RAB13 (BioGRID) [PMID 33961781]; RAB14 (BioGRID) [PMID 33961781]; RAB18 (BioGRID) [PMID 33961781]; RAB29 (BioGRID) [PMID 33961781]; RAB38 (BioGRID) [PMID 33961781]; RAB3A (BioGRID) [PMID 33961781].
FFAR1 interacts with RAB3B (BioGRID) [PMID 33961781]; RAB5A (BioGRID) [PMID 33961781]; RAB5B (BioGRID) [PMID 33961781]; RAB9A (BioGRID) [PMID 33961781]; RARS2 (BioGRID) [PMID 33961781]; RDH13 (BioGRID) [PMID 33961781]; RER1 (BioGRID) [PMID 33961781]; RETSAT (BioGRID) [PMID 33961781]; RHOT1 (BioGRID) [PMID 33961781]; RHOT2 (BioGRID) [PMID 33961781]; RMDN3 (BioGRID) [PMID 33961781]; RMND1 (BioGRID) [PMID 33961781]; RNF213 (BioGRID) [PMID 33961781]; RUSF1 (BioGRID) [PMID 33961781]; SACM1L (BioGRID) [PMID 33961781]; SAMM50 (BioGRID) [PMID 33961781]; SCAMP3 (BioGRID) [PMID 33961781]; SDCBP (BioGRID) [PMID 33961781]; SFXN2 (BioGRID) [PMID 33961781]; SFXN3 (BioGRID) [PMID 33961781]; SLC12A2 (BioGRID) [PMID 33961781]; SLC12A8 (BioGRID) [PMID 33961781]; SLC1A1 (BioGRID) [PMID 33961781]; SLC20A1 (BioGRID) [PMID 33961781]; SLC25A15 (BioGRID) [PMID 33961781].
FFAR1 interacts with SLC25A19 (BioGRID) [PMID 33961781]; SLC25A21 (BioGRID) [PMID 33961781]; SLC25A29 (BioGRID) [PMID 33961781]; SLC25A4 (BioGRID) [PMID 33961781]; SLC25A40 (BioGRID) [PMID 33961781]; SLC25A46 (BioGRID) [PMID 33961781]; SLC27A1 (BioGRID) [PMID 33961781]; SLC30A7 (BioGRID) [PMID 33961781]; SLC33A1 (BioGRID) [PMID 33961781]; SLC35B2 (BioGRID) [PMID 33961781]; SLC38A10 (BioGRID) [PMID 33961781]; SLC39A11 (BioGRID) [PMID 33961781]; SLC39A4 (BioGRID) [PMID 33961781]; SPG7 (BioGRID) [PMID 33961781]; SPNS1 (BioGRID) [PMID 33961781]; SPPL3 (BioGRID) [PMID 33961781]; SQOR (BioGRID) [PMID 33961781]; STARD3 (BioGRID) [PMID 33961781]; STX17 (BioGRID) [PMID 33961781]; SYNJ2BP (BioGRID) [PMID 33961781]; TAP1 (BioGRID) [PMID 33961781]; TBRG4 (BioGRID) [PMID 33961781]; TFB2M (BioGRID) [PMID 33961781]; TIMMDC1 (BioGRID) [PMID 33961781]; TMBIM6 (BioGRID) [PMID 33961781].
FFAR1 interacts with TMCO1 (BioGRID) [PMID 33961781]; TMCO3 (BioGRID) [PMID 33961781]; TMEM126A (BioGRID) [PMID 33961781]; TMEM160 (BioGRID) [PMID 33961781]; TMEM165 (BioGRID) [PMID 33961781]; TMEM186 (BioGRID) [PMID 33961781]; TMEM209 (BioGRID) [PMID 33961781]; TMEM263 (BioGRID) [PMID 33961781]; TMEM70 (BioGRID) [PMID 33961781]; TMT1B (BioGRID) [PMID 33961781]; TNFRSF10B (BioGRID) [PMID 33961781]; TNPO3 (BioGRID) [PMID 33961781]; TOMM22 (BioGRID) [PMID 33961781]; TTI1 (BioGRID) [PMID 33961781]; TTYH3 (BioGRID) [PMID 33961781]; TUBGCP2 (BioGRID) [PMID 33961781]; UNC93B1 (BioGRID) [PMID 33961781]; UQCC3 (BioGRID) [PMID 33961781]; UQCRQ (BioGRID) [PMID 33961781]; URB2 (BioGRID) [PMID 33961781]; VKORC1L1 (BioGRID) [PMID 33961781]; VRK2 (BioGRID) [PMID 33961781]; WDFY3 (BioGRID) [PMID 33961781]; WDR11 (BioGRID) [PMID 33961781]; WFS1 (BioGRID) [PMID 33961781].
FFAR1 interacts with WLS (BioGRID) [PMID 33961781]; XPO7 (BioGRID) [PMID 33961781]; XXYLT1 (BioGRID) [PMID 33961781]; YES1 (BioGRID) [PMID 33961781]; YIF1B (BioGRID) [PMID 33961781]; YIPF3 (BioGRID) [PMID 33961781]; YIPF5 (BioGRID) [PMID 33961781]; YIPF6 (BioGRID) [PMID 33961781]; ZDHHC13 (BioGRID) [PMID 33961781].